Organism: Homo sapiens
Source: KEA3, PhosphoSitePlus 2021 library
Content: substrates from PhosphoSitePlus

Substrates (2):
- CDK11B (cyclin dependent kinase 11B)
- SPDEF (SAM pointed domain containing ETS transcription factor)

Kinase: CDK11A (cyclin dependent kinase 11A)
